Phyllotis xanthopygus: curated Gene Ontology annotations
Source: UniProt-GOA
Evidence codes: ISS sequence or structural similarity

mitochondrial inner membrane (cellular component, GO:0005743)
- MT-CYB (Cytochrome b): located in, ISS
